iModulon: yjjZ iModulon
Species: Escherichia coli K-12 MG1655
Database: iModulonDB, dataset modulome
Function: Unknown
Category: Unknown
Method: independent component analysis of an RNA expression compendium
Expression variance explained: 0.28%

Member genes:
- sodB (b1656): superoxide dismutase (Fe) [Energy production and conversion]
- ydiE (b1705): PF10636 family protein YdiE [Inorganic ion transport and metabolism]
- mntH (b2392): Mn(2(+))/Fe(2(+)): H(+) symporter MntH [Inorganic ion transport and metabolism]
- fecI (b4293): RNA polymerase sigma factor FecI [Transcription]
- yjjZ (b4567): protein YjjZ [Function unknown]
